HECA
Homo sapiens, miEAA, NPInter mature

microRNAs (93):
hsa-miR-655-3p, hsa-miR-922, hsa-miR-4276, hsa-miR-4279, hsa-miR-944, hsa-miR-3666, hsa-miR-543, hsa-miR-892a, hsa-miR-181a-3p, hsa-miR-130a-3p, hsa-miR-181d-5p, hsa-miR-107, hsa-miR-548j-5p, hsa-miR-1224-3p, hsa-miR-586, hsa-miR-4262, hsa-miR-301b-3p, hsa-miR-519a-3p, hsa-miR-103a-2-5p, hsa-miR-20a-3p, hsa-miR-889-3p, hsa-miR-106a-3p, hsa-miR-138-1-3p, hsa-miR-548b-3p, hsa-miR-181a-2-3p,
hsa-miR-4269, hsa-miR-664a-3p, hsa-miR-548u, hsa-miR-559, hsa-miR-519d-3p, hsa-miR-200b-3p, hsa-miR-497-3p, hsa-miR-196a-3p, hsa-miR-1324, hsa-miR-641, hsa-miR-301a-3p, hsa-miR-223-3p, hsa-miR-3139, hsa-miR-1972, hsa-miR-526b-3p, hsa-miR-1286, hsa-miR-181b-5p, hsa-miR-590-3p, hsa-miR-143-3p, hsa-miR-550a-3p, hsa-miR-548o-3p, hsa-miR-454-3p, hsa-miR-485-3p, hsa-miR-106b-3p, hsa-miR-196b-3p,
hsa-miR-450b-3p, hsa-miR-3138, hsa-miR-548d-3p, hsa-miR-200a-3p, hsa-miR-130b-3p, hsa-miR-548w, hsa-miR-28-3p, hsa-miR-708-3p, hsa-miR-649, hsa-miR-4307, hsa-miR-548t-5p, hsa-miR-4295, hsa-miR-3127-5p, hsa-miR-17-3p, hsa-miR-181c-3p, hsa-miR-3132, hsa-miR-203a-3p, hsa-miR-1197, hsa-miR-33a-3p, hsa-miR-3143, hsa-miR-888-3p, hsa-miR-302d-3p, hsa-miR-4277, hsa-miR-519c-3p, hsa-miR-3133,
hsa-miR-200c-3p, hsa-miR-548h-5p, hsa-miR-511-5p, hsa-miR-548i, hsa-miR-519b-3p, hsa-miR-20b-3p, hsa-miR-93-3p, hsa-miR-616-3p, hsa-miR-302c-3p, hsa-miR-1264, hsa-miR-141-3p, hsa-miR-3065-3p, hsa-miR-302b-3p, hsa-miR-548a-5p, hsa-miR-3156-5p, hsa-miR-374c-5p, hsa-miR-548c-3p, hsa-miR-491-3p
